# sensitive to UV during G0

Organism: Schizosaccharomyces pombe
Source: PomBase single-locus phenotype annotations

A cell phenotype in which cells show increased sensitivity to ultraviolet light during G0 phase.

Genes whose perturbation gives this phenotype (1):
- ppc1 (phosphopantothenate-cysteine ligase): ppc1-537 (amino_acid_mutation, Not assayed or wild type, cell growth assay) PMID:23091701

Identifier: FYPO:0002551
Synonyms: decreased cell population growth during cellular response to UV during G0; decreased growth during cellular response to UV during G0; hypersensitive to UV during G0; increased sensitivity to UV irradiation during G0; sensitive to ultraviolet light during G0; sensitive to UV during cell quiescence
Parent terms: is a sensitive to UV
